Fuchs' endothelial dystrophy
Homo sapiens, Rat Genome Database disease ontology annotations

A corneal dystrophy characterized by accumulation of focal outgrowths (guttae) and thickening of Descemet's membrane, leading to corneal edema and loss of vision.

Identifier: DOID:11555
Synonyms: FCED; Fuch's endothelial dystrophy; Fuch endothelial dystrophy; Fuchs atrophy; Fuchs corneal dystrophy; Fuchs dystrophy
Parent terms: is a corneal endothelial dystrophy
Child terms with annotated genes: Corneal Dystrophy, Fuchs' Endothelial, 1 (1); Corneal Dystrophy, Fuchs Endothelial, 6 (1); Corneal Dystrophy, Fuchs Endothelial, 4 (1); Corneal Dystrophy, Fuchs Endothelial, 8 (1); Corneal Dystrophy, Fuchs Endothelial, 3 (1)
Evidence codes: IAGP association of genotype and phenotype; IEP expression pattern; ISO sequence orthology; ISS sequence or structural similarity

Genes annotated directly (6):
- COL8A2 (collagen type VIII alpha 2 chain): ISS from MouseDO
- LOXHD1 (lipoxygenase homology PLAT domains 1): IAGP PMID:22341973
- C3 (complement C3): IEP PMID:21139973
- CLU (clusterin): IEP PMID:18378577; ISO PMID:22956607
- AGBL1 (AGBL carboxypeptidase 1): IAGP from ClinVar PMID:25741868
- CDKN1A (cyclin dependent kinase inhibitor 1A): IEP PMID:22956607; ISO PMID:22956607

Further genes annotated to more specific terms (3):
SLC4A11, TCF4, ZEB1
